peripheral nervous system development
Homo sapiens, Harmonizome dataset GO Biological Process Annotations 2023

The process whose specific outcome is the progression of the peripheral nervous system over time, from its formation to the mature structure. The peripheral nervous system is one of the two major divisions of the nervous system. Nerves in the PNS connect the central nervous system (CNS) with sensory organs, other organs, muscles, blood vessels and glands. (Gene Ontology, GO_0007422)

Link: http://amigo.geneontology.org/amigo/term/GO_0007422
Set type: biological process
Association: gene-biological process associations from curated gene annotations
Measurement: association by literature curation

Genes (21):
- ADGRB1 (adhesion G protein-coupled receptor B1)
- ADGRB2 (adhesion G protein-coupled receptor B2)
- ADGRG6 (adhesion G protein-coupled receptor G6)
- ALDH3A2 (aldehyde dehydrogenase 3 family member A2)
- ARTN (artemin)
- ASIC2 (acid sensing ion channel subunit 2)
- EGR2 (early growth response 2)
- ERBB3 (erb-b2 receptor tyrosine kinase 3)
- GDNF (glial cell derived neurotrophic factor)
- GFRA3 (GDNF family receptor alpha 3)
- GPC1 (glypican 1)
- GSTM3 (glutathione S-transferase mu 3)
- NEUROG3 (neurogenin 3)
- NF1 (neurofibromin 1)
- NFASC (neurofascin)
- PMP22 (peripheral myelin protein 22)
- SCN8A (sodium voltage-gated channel alpha subunit 8)
- SERPINI1 (serpin family I member 1)
- SOX10 (SRY-box transcription factor 10)
- SOX8 (SRY-box transcription factor 8)
- UGT8 (UDP glycosyltransferase 8)
